Waardenburg syndrome type 4C
Xenopus laevis, Alliance of Genome Resources disease annotations

A Waardenburg syndrome characterized by pigmentary abnormalities of the hair, skin, and eyes, congenital sensorineural hearing loss, and Hirschsprung disease that has material basis in heterozygous mutation in the SOX10 gene on chromosome 22q13.

Identifier: DOID:0110955
Synonyms: Waardenburg syndrome type IVC; WAARDENBURG SYNDROME WITH HIRSCHSPRUNG DISEASE, TYPE 4C; Waardenburg Syndrome With Hirschsprung Disease, Type 4c Waardenburg Syndrome, Type Ivc; WS4C
Parent terms: is a Waardenburg Syndrome Type 4
Evidence codes: IEA electronic annotation

Associated genes (2):
- sox10.L (SRY-box 10 L homeolog): implicated via orthology, IEA based on SOX10 (Hsa)
- sox10.S (SRY-box 10 S homeolog): implicated via orthology, IEA based on SOX10 (Hsa)
